Disease: Condyloma
Species: Homo sapiens
Database: DisGeNET, all sources
UMLS: C0302180
Class: Disease or Syndrome

Score below 0.1, mostly text-mined (40):
- CDKN2A (cyclin dependent kinase inhibitor 2A)
- H3P10 (H3 histone pseudogene 10)
- PDXP (pyridoxal phosphatase)
- CDKN1A (cyclin dependent kinase inhibitor 1A)
- ERBB2 (erb-b2 receptor tyrosine kinase 2)
- ESR1 (estrogen receptor 1)
- TNC (tenascin C)
- IDUA (alpha-L-iduronidase)
- IFNA1 (interferon alpha 1)
- IFNA13 (interferon alpha 13)
- IFNB1 (interferon beta 1)
- IFNG (interferon gamma)
- IL6 (interleukin 6)
- IRF1 (interferon regulatory factor 1)
- IRF2 (interferon regulatory factor 2)
- JAK1 (Janus kinase 1)
- JUN (Jun proto-oncogene, AP-1 transcription factor subunit)
- KRT19 (keratin 19)
- MKI67 (marker of proliferation Ki-67)
- PGR (progesterone receptor)
- PIN1 (peptidylprolyl cis/trans isomerase, NIMA-interacting 1)
- PKP1 (plakophilin 1)
- RBBP6 (RB binding protein 6, ubiquitin ligase)
- RBP1 (retinol binding protein 1)
- RPS27 (ribosomal protein S27)
- XCL1 (X-C motif chemokine ligand 1)
- TGFB1 (transforming growth factor beta 1)
- TP53 (tumor protein p53)
- TTK (TTK protein kinase)
- TYK2 (tyrosine kinase 2)
- PIAS1 (protein inhibitor of activated STAT 1)
- PRKRA (protein activator of interferon induced protein kinase EIF2AK2)
- SOCS2 (suppressor of cytokine signaling 2)
- PDZD2 (PDZ domain containing 2)
- DNAJA4 (DnaJ heat shock protein family (Hsp40) member A4)
- ZNF415 (zinc finger protein 415)
- MIB1 (MIB E3 ubiquitin protein ligase 1)
- MPEG1 (macrophage expressed 1)
- LINC01191 (long independently transcribed non-coding RNA 1191)
- MIR551B (microRNA 551b)
